Gene list: PMC7997388 F1
Species: Homo sapiens
Database: Enrichr library PFOCR Pathways 2023
Study: PMC7997388
Set type: genes read from a pathway figure of a published paper
Resource: https://pfocr.wikipathways.org/

Genes (16):
- C2 (complement C2)
- C3 (complement C3)
- C4A (complement C4A (Chido/Rodgers blood group))
- C4B (complement C4B (Chido/Rodgers blood group))
- C5 (complement C5)
- C5AR2 (complement C5a receptor 2)
- C6 (complement C6)
- C7 (complement C7)
- C9 (complement C9)
- CD59 (CD59 molecule (CD59 blood group))
- CD59B
- CP (ceruloplasmin)
- CR2 (complement C3d receptor 2)
- FH (fumarate hydratase)
- FLNB (filamin B)
- TCN1 (transcobalamin 1)
